Organism: Mus musculus
Source: miEAA, NPInter mature

microRNAs (8):
mmu-miR-135a-1-3p mmu-miR-200b-3p mmu-miR-369-3p mmu-miR-200c-3p mmu-miR-323-3p mmu-miR-429-3p mmu-miR-374b-3p mmu-miR-24-1-5p

microRNA set: Cbx4
